Organism: Homo sapiens
Source: Gene Ontology annotations
Aspect: biological process
Evidence codes: IBA biological aspect of ancestor; IEA electronic annotation; IGI genetic interaction; IMP mutant phenotype; ISS sequence or structural similarity; NAS non-traceable author statement; TAS traceable author statement

Genes annotated directly (31):
- ADGRB1 (adhesion G protein-coupled receptor B1): involved in, TAS PMID:10343108
- AFG3L2 (AFG3 like matrix AAA peptidase subunit 2): involved in, IMP PMID:27642048
- APBB1 (amyloid beta precursor protein binding family B member 1): involved in, NAS PMID:12843239
- APP (amyloid beta precursor protein): involved in, ISS; IBA
- BAIAP2 (BAR/IMD domain containing adaptor protein 2): involved in, TAS PMID:10343108
- BRSK1 (BR serine/threonine kinase 1): involved in, ISS; IBA; IEA
- BRSK2 (BR serine/threonine kinase 2): involved in, ISS; IBA
- CCK (cholecystokinin): involved in, ISS PMID:15152034
- CDK5 (cyclin dependent kinase 5): involved in, IBA; IEA
- CNTN4 (contactin 4): involved in, TAS PMID:14571131
- CTNNA2 (catenin alpha 2): involved in, ISS; IEA
- DCC (DCC netrin 1 receptor): involved in, TAS PMID:8861902; IEA
- DOCK7 (dedicator of cytokinesis 7): involved in, IMP PMID:16982419; IBA
- DSCAML1 (DS cell adhesion molecule like 1): involved in, NAS PMID:11453658
- KLF7 (KLF transcription factor 7): acts upstream of or within, ISS
- NEFH (neurofilament heavy chain): involved in, TAS PMID:17498690; IEA
- NRCAM (neuronal cell adhesion molecule): involved in, NAS PMID:8812479
- PARD3 (par-3 family cell polarity regulator): involved in, TAS PMID:14676191
- PARD6B (par-6 family cell polarity regulator beta): involved in, TAS PMID:14676191
- PAX2 (paired box 2): involved in, TAS PMID:9106533
- POU4F1 (POU class 4 homeobox 1): involved in, TAS PMID:17239249; TAS PMID:8995448
- RAB8A (RAB8A, member RAS oncogene family): involved in, ISS; IEA
- RYK (receptor like tyrosine kinase): involved in, TAS PMID:24431302; ISS; ISS (occurs in midbrain); IBA
- S100A6 (S100 calcium binding protein A6): involved in, NAS PMID:12152788
- S100B (S100 calcium binding protein B): involved in, TAS PMID:8202493
- SLITRK2 (SLIT and NTRK like family member 2): involved in, IMP PMID:35840571; IBA
- SPTBN4 (spectrin beta, non-erythrocytic 4): acts upstream of or within, ISS
- SSNA1 (SS nuclear autoantigen 1): involved in, ISS; IEA
- TAOK2 (TAO kinase 2): involved in, IGI with UniProtKB:Q6ZQ29 (occurs in cerebral cortex neuron) PMID:22683681; IEA; ISS (occurs in callosal sulcus; occurs in cerebral cortex neuron) PMID:22683681
- WNT7A (Wnt family member 7A): involved in, TAS (part of synapse assembly; occurs in cerebellum) PMID:24449494
- ZDHHC17 (zDHHC palmitoyltransferase 17): involved in, ISS; IBA; IEA

Genes annotated directly: involved in, ISS (10):
- NTNG1 (netrin G1)
- PAK3 (p21 (RAC1) activated kinase 3)
- NTNG2 (netrin G2)
- RAB10 (RAB10, member RAS oncogene family)
- ATL1 (atlastin GTPase 1)
- FGFR2 (fibroblast growth factor receptor 2)
- ANK3 (ankyrin 3)
- DRD2 (dopamine receptor D2)
- LLGL1 (LLGL scribble cell polarity complex component 1)
- SHTN1 (shootin 1)

Genes annotated directly: involved in, IBA (32):
- FAT4 (FAT atypical cadherin 4)
- MAP1B (microtubule associated protein 1B)
- APLP2 (amyloid beta precursor like protein 2)
- ACTB (actin beta)
- ACTG1 (actin gamma 1)
- POTEE (POTE ankyrin domain family member E)
- ISL1 (ISL LIM homeobox 1)
- RAB3A (RAB3A, member RAS oncogene family)
- DCHS2 (dachsous cadherin-related 2)
- ACTBL2 (actin beta like 2)
- PLPPR4 (phospholipid phosphatase related 4)
- TRIM46 (tripartite motif containing 46)
- CELSR3 (cadherin EGF LAG seven-pass G-type receptor 3)
- POTEF (POTE ankyrin domain family member F)
- ISL2 (ISL LIM homeobox 2)
- APLP1 (amyloid beta precursor like protein 1)
- SLITRK3 (SLIT and NTRK like family member 3)
- CELSR1 (cadherin EGF LAG seven-pass G-type receptor 1)
- SMN1 (survival of motor neuron 1, telomeric)
- MAP1S (microtubule associated protein 1S)
- CDHR2 (cadherin related family member 2)
- SLITRK5 (SLIT and NTRK like family member 5)
- POTEI (POTE ankyrin domain family member I)
- POTEJ (POTE ankyrin domain family member J)
- SLITRK1 (SLIT and NTRK like family member 1)
- CELSR2 (cadherin EGF LAG seven-pass G-type receptor 2)
- SPG11 (SPG11 vesicle trafficking associated, spatacsin)
- SLITRK6 (SLIT and NTRK like family member 6)
- ACTL8 (actin like 8)
- MAP1A (microtubule associated protein 1A)
- POTEKP (POTE ankyrin domain family member K, pseudogene)
- SLITRK4 (SLIT and NTRK like family member 4)

Genes annotated directly: involved in, IEA (13):
- AMIGO1 (adhesion molecule with Ig like domain 1)
- CNTNAP1 (contactin associated protein 1)
- NPR2 (natriuretic peptide receptor 2)
- NTN3 (netrin 3)
- PITPNA (phosphatidylinositol transfer protein alpha)
- PRICKLE1 (prickle planar cell polarity protein 1)
- SCN11A (sodium voltage-gated channel alpha subunit 11)
- SEMA4A (semaphorin 4A)
- SPAST (spastin)
- STK11 (serine/threonine kinase 11)
- ULK1 (unc-51 like autophagy activating kinase 1)
- ULK2 (unc-51 like autophagy activating kinase 2)
- WNT5A (Wnt family member 5A)

Further genes annotated to more specific terms (191):
ADAM17, ALCAM, ANOS1, ARHGAP35, ARHGEF25, ARHGEF40, ARK2C, AUTS2, B4GALT5, B4GALT6, BDNF, BOC, BSG, C12orf57, C9orf72, CDK5R1, CDK5R2, CHN1, CHRNB2, CNTN1, CNTN2, CNTN5, CNTN6, COBL, CSF1R,
CXCL12, CYFIP1, CYFIP2, DAG1, DCLK1, DPYSL5, DRAXIN, DSCAM, ECE1, EDN1, EDN2, EDN3, EDNRA, EFNA1, EFNA2, EFNA3, EFNA4, EFNA5, EFNB1, EFNB2, EFNB3, EMB, ENAH, EPHA10, EPHA3,
EPHA4, EPHA5, EPHA6, EPHA7, EPHA8, EPHB1, EPHB2, EPHB3, EPHB6, EVL, FEZ1, FEZ2, FGF8, FLRT3, FOXB1, FYN, FZD3, GAP43, GDNF, GFRA3, GLI2, HMCN2, IGSF9, ITGA4, KALRN,
KIAA1755, KIF5C, KIFBP, L1CAM, LGI1, LGR6, LHX1, LHX9, LMO4, LYPLA2, MYCBP2, MYOT, MYPN, NCAM1, NECTIN1, NELL2, NEO1, NEXN, NFASC, NFIB, NLGN3, NOTCH1, NOTCH2, NOTCH3, NPTN,
NPTX1, NRP1, NRP2, NRXN1, NRXN3, NTN1, NTN4, NTRK1, OPHN1, OTX2, PAFAH1B1, PALLD, PGRMC1, PHOX2B, PLA2G10, PLEKHG4, PLEKHG4B, PLXNA3, PLXNA4, POU4F2, PPP1R8, PPP3CB, PRKCA, PRKCQ, PRKG1,
PTCH1, PTEN, PTK2, PTK7, PTPRH, PTPRJ, PTPRM, PTPRO, RAC1, RAC3, RELN, RET, RIC1, ROBO1, ROBO2, ROBO3, ROBO4, RPS6KA5, SCN1B, SEMA3A, SEMA3B, SEMA3C, SEMA3D, SEMA3E, SEMA3F,
SEMA3G, SEMA4B, SEMA4C, SEMA4D, SEMA4F, SEMA4G, SEMA5A, SEMA5B, SEMA6A, SEMA6B, SEMA6C, SEMA6D, SEMA7A, SHH, SIAH1, SLC9A6, SLIT1, SLIT2, SLIT3, SMO, SOS1, STXBP1, SZT2, TENM1, TENM2,
TENM3, TENM4, TNR, TRIO, TSKU, TUBB3, UNC5A, UNC5B, UNC5C, UNC5D, USP33, USP9X, VANGL2, VASP, VEGFA, WNT7B

GO term: axonogenesis
De novo generation of a long process of a neuron, including the terminal branched region. Refers to the morphogenesis or creation of shape or form of the developing axon, which carries efferent (outgoing) action potentials from the cell body towards target cells.
Identifier: GO:0007409
Synonyms: axon morphogenesis; neuron long process generation
Parent terms: is a neuron projection morphogenesis; part of cell morphogenesis involved in neuron differentiation; part of axon development
Child terms with annotated genes: axon guidance (177); axon target recognition (2); central nervous system neuron axonogenesis (22); collateral sprouting (6); axon extension (27); peripheral nervous system neuron axonogenesis (1); axonogenesis involved in innervation (9); axon arborization (1)
